Organism: Homo sapiens
Source: DisGeNET, all sources
Class: Disease or Syndrome

Score 0.3 or more (105):
CTNNB1 ABCB4 TMEM67 GLIS3 ALB COL1A1 CCN2 HGF IL6 LGALS3BP SMAD3 MMP2 NFE2L2 SERPINA1 SPP1 TGFB1 ANKS6 VEGFA IFNA1 PTEN AGT SERPINH1 KRT18 REN CCL2
F2 TGFBR1 COL1A2 DHCR7 LOX VIM CNR2 SPARC STAT1 BAMBI ACTA2 AHR ARRB1 CNR1 DNASE2 F2R F3 FGF2 FGF7 LOXL1 LUM PCOLCE PLAU VTN CP
GC HDAC2 LGALS1 PLOD2 THBS1 TAGLN2 CYP2R1 MIR30C2 MIR942 A2M ADRA1A ALAD ARNT ATP7B SERPING1 C1QB SERPINA6 CD9 CD14 CHRM3 COL3A1 COL5A2 CYBA CYP1A2 CYP27A1
F5 FBN1 FGFR2 FLT1 HSD11B2 IGFBP1 IGFBP2 JUND KRT8 LAMC2 NPC1 NPPA TNFRSF1B RGN SLC22A8 SLC17A2 PEMT SLC13A4 TRPM7 SLC30A10 UNC93B1 COMMD1 MIR215 MIR29C MIR30B
MIR302C MIR376C MIR503 MIR885 MIR764

Score 0.1 to 0.3 (111):
FGF19 LIPA MPI NPHP3 BBS2 GPR35 INSR IRF5 PHKG2 TNFSF15 INPP5E CEP290 ACTB AFP AGL ASL BBS1 BBS4 AP1S1 ACE FBL FN1 FUT1 GABPA GPD1
GPT HFE HIF1A HMGB1 IFNG IL10 IL12A IL12RB1 IL17A LEP SMAD2 SMAD7 MET MMP9 MST1 NPHP1 PEX1 PHKA2 PIK3CA PIK3CB PIK3CD PIK3CG PLIN1 PMM2 POLG
POU2AF1 PPARG ABCD3 CCL4 SKIC2 SMN1 SMN2 SPIB STAT3 TALDO1 TCF4 TIMP1 TLR4 TNF MKKS OFD1 FADD ADIPOQ CCL4L2 SKIC3 IFT140 SLC25A13 SDCCAG8 IFT27 MMRN1
TRIM32 RPGRIP1L SIRT1 TNPO3 IFT172 SLC17A5 BBS9 WDPCP DCDC2 PTRH2 LZTFL1 MKS1 BBS7 NOP10 NHP2 IFT122 SCYL1 WDR35 CC2D2A CCDC28B MMEL1 BBS10 PNPLA3 ARL6 BBIP1
NLRP3 TTC8 BBS5 CFAP418 BBS12 IFNL3 NEK8 CCL4L1 MIR122 MIR21 MIR29A

Score below 0.1, mostly text-mined (963):
PTGS2, MIR29B1, MIR29B2, IFNA13, IGF1, CXCL10, TMSB4X, XPR1, NOX4, IL33, GGTLC1, LOC102724197, ANGPT1, CHI3L1, DECR1, EGFR, IL1B, LGALS3, MMP1, MAPK1, MIR214, MIR34A, CCR5, IL4, IL13,
MT-CO2, SERPINE1, PDGFRA, TGFBR2, TIMP2, TM7SF2, NR0B2, TNFSF10, ACE2, MIR221, MTCO2P12, AGTR1, BCL2, CYP2E1, DPP4, EGR1, EZH2, F2RL1, IGFBP7, CCN1, SMAD4, MMP13, PDGFRB, S100A4, SOX9,
MERTK, FGF21, IL22, BMP7, CASP3, CRP, CYBB, NQO1, EGF, ENG, GGT1, HABP2, HMOX1, IL1RN, LCN2, PRRX1, PRKAA1, CCL5, SOAT1, ADAM17, TGFB2, TGM2, VDR, VWF, NR1I2,
MSC, GDF15, CCL27, TM6SF2, HAMP, NLRC5, PLB1, MIR145, MIR33A, GGTLC5P, GGTLC3, GGT2P, GGTLC4P, TP53COR1, AGER, AKT1, ALDH2, FAS, BSG, CASP1, CAV1, CLU, CRK, MAPK14, EPHB2,
FOXO1, GDF2, GFER, GLI3, HNF4A, CXCL8, IL9, IDO1, ITPA, LOXL2, MBL2, MFGE8, MMP7, MMP14, MYCN, NFKB1, NGF, NT5E, OAS1, PGF, PIN1, SEPTIN4, PPARA, PRKAA2, PRKAB1,
MAPK3, MAPK8, PVT1, SCTR, CXCL12, SMARCA4, SNAI1, SPTBN1, STAT5B, TAC1, ZEB1, TP53, TWIST1, AIMP2, ABCB11, SQSTM1, PCSK7, CD163, SLIT2, GRAP2, HDAC4, ZEB2, AHSA1, POSTN, RNF19A,
POLDIP2, NOX1, GNMT, GOLM1, TNFRSF12A, MAP1S, PDGFC, NDRG2, MRTFA, MBOAT7, EGLN2, CYGB, MALAT1, MIR146A, MIR150, MIR19B1, MIR200A, MIR219A1, MIR222, MIR223, RAB4B-EGLN2, ADAR, PLIN2, JAG1, ALPP,
ANGPT2, APOA4, APRT, ATHS, BCHE, BGN, CALCA, CAT, CD36, CDH11, CSF3, CX3CR1, CYP2D6, DCN, DES, DNMT1, ATN1, HBEGF, E2F1, LPAR1, ELN, F10, GAS6, GDNF, GPX1,
GSTT1, GTF2H1, HLA-G, FOXA2, HOXD13, HES1, HSF1, HTR2A, TNC, IFNB1, IGF2R, IGHG3, IL18, ITGAM, JAK1, JAK2, LGALS9, MAFD2, MC4R, MCL1, MECP2, MEFV, MAP3K5, MFAP1, MIF,
CXCL9, MMP8, MPO, MTHFR, MYC, OSM, PAEP, PRDX1, ENPP2, PF4, PLA2G1B, PLA2G4A, POU5F1, MAP2K7, LGMN, PSMD10, PTPN1, RLN2, RNH1, ROS1, SCT, CXCL11, MAP2K4, SHBG, SKP2,
SLC2A1, SLPI, SPINT1, SREBF2, SRF, ST2, ST14, STAT4, STAT5A, SYK, TACR1, MAP3K7, TGFA, TGFBI, THY1, TLR2, NR2C2, YWHAZ, CXCR4, SOCS1, TNFRSF6B, NRP1, DLEU2, APLN, SPHK1,
SOCS3, S1PR2, KEAP1, NR1H4, KLF2, YAP1, KHDRBS1, RIPK3, STMN2, SIRT2, SMG1, SIRT3, BRD4, NUP62, IL17RA, ATRNL1, NAAA, PDLIM3, HPGDS, SETD2, DCTN4, TLR7, GDE1, TLR9, NAT10,
MEG3, APOM, MYDGF, SUCNR1, RETN, RAB25, SEMA6A, GAS5, SMURF2, IL25, RHBDF2, ASRGL1, COL18A1, HAVCR2, CTHRC1, IL34, FNDC5, PCSK9, MIRLET7B, MIR134, MIR142, MIR152, MIR182, MIR200B, MIR200C,
MIR212, MIR23A, MIR30A, MIR378A, POU5F1P3, POU5F1P4, HOTAIR, HOTTIP, MICA, PGR-AS1, IFNL4, AANAT, AAVS1, ACAT1, ACP3, ACTA1, ADAM10, ADD3, ADORA2A, PARP1, AEBP1, AGRP, AGTR2, APLNR, ALOX5,
ANPEP, SLC25A5, ANXA2, ANXA5, ANXA6, AIRE, APOB, APOE, KLK3, AREG, ARG1, RHOA, ARRB2, ASCL1, ATIC, ATM, ALDH7A1, B2M, BAK1, BAX, BCL2A1, BDNF, BID, BMP1, BMP2,
VPS51, DDR1, CALM2, CAPN2, CASP8, CBR1, CCND2, CCNE1, CD5L, CD34, CD38, ENTPD1, ENTPD2, CD40, CD44, CD68, CD74, CD81, CD151, CDK4, CDKN1A, CGA, CHIT1, CISH, CLTC,
CCR1, COL4A1, COL11A2, COMP, KLF6, COX8A, CPT2, CREB1, ATF2, CREBBP, CSF1, SLC25A10, CTAA1, CTF1, CTSB, CTSL, CYP3A4, CYP26A1, DDOST, DLAT, DLX3, DMD, DNM2, SLC26A3, RCAN1,
DUSP5, DUSP9, ECM1, EDN1, EDNRB, EIF4E, ELANE, ELAVL2, ELAVL1, ELK3, MARK2, EPAS1, STX2, ERN1, ESR1, ETV6, EXTL3, EZH1, F13A1, FABP1, FABP2, FAH, PTK2B, FAT1, FGF4,
FGF5, FGFR1, VEGFD, FOXF1, FOXM1, FOXO3, FMOD, MTOR, GBA1, GCKR, MSTN, GFAP, CBLIF, GPC3, GLI1, GLI2, GLO1, GNAQ, XCR1, CXCR3, UTS2R, GRB2, GRN, NR3C1, CXCL2,
GSK3B, GSR, GSTA3, GZMB, H2AZ1, HAS2, HBB, HBE1, HDAC1, HDC, HDGF, HGFAC, HINT1, HK2, HLA-B, HLA-C, HLA-DRB1, HLF, FOXA3, HNRNPA1, TLX2, HPD, HPN, HPX, HRC,
HSPG2, HTN3, HTR7, ICAM1, IDH1, IFI27, IFNGR2, IGF2, IGFBP3, JCHAIN, IL2RA, IL7, IL7R, IL11, IL13RA1, IL13RA2, IL15, INHBA, INPP5D, ISG20, ITGA1, ITGA5, ITGA9, ITGAX, ITIH4,
JUN, KIR2DL3, KRAS, KRT7, KRT19, LALBA, LAMC1, RPSA, LBP, LDHA, LDLR, LECT2, LEPR, LGALS8, LIF, LIFR, FADS1, LNPEP, LPA, LRP2, LRPAP1, EPCAM, SMAD9, MAOA, MAS1,
MAT2A, MATN2, MDM4, MEN1, MIA2, KITLG, MMP3, MMP12, ABCC1, MSH3, MST1R, MT1B, MTAP, MTTP, MTX1, MUC1, MYD88, MYOC, NCAM1, NCF2, NELL1, NFATC1, NFE2, NGFR, NOS3,
NOTCH1, NOTCH2, NOTCH3, CCN3, NPAS2, NPPC, NRDC, NUCB1, OPA1, OTC, P2RX4, P2RX7, REG3A, PRKN, PARN, PDE4A, PDE4B, PDGFA, SERPINF1, SERPINB6, PKM, PLAG1, PLG, POU2F1, PPM1A,
PPM1G, PPP1R1A, PREP, PRH1, PRH2, PROS1, MASP1, RELN, PRTN3, PSMC5, PSMD7, PSMD9, PTCH1, PTGIS, PTHLH, PTPN11, PTPN13, RAC1, MOK, RARA, RBP1, RBP4, OPN1LW, RENBP, ROBO1,
ROCK1, RXRA, S100A1, SORT1, S100A6, S100A12, S100B, SATB1, SERPINB3, SCD, CCL3, CCL20, CXCL6, SDC1, SDC2, SDC4, SLC2A4, SLC4A1, SLC5A2, SLC10A1, SLC22A1, SLC22A3, SMARCA1, SMO, SMPD1,
SOD2, SPRR2A, SREBF1, SRY, SST, STK11, SULT2A1, TAF1, TAT, SERPINA7, HNF1A, TCF21, TDO2, TF, TFPI, TFR2, TGFB3, THBS2, TIMP3, TLR3, TNFAIP3, TP53BP2, TPH1, TTR, UBE2I,
USP4, VCAM1, VIPR1, BEST1, WAS, WNT2, WNT2B, XBP1, XIST, YY1, ZFP36, CNBP, STAM, KMT2D, TAM, FZD7, PLA2G6, RASAL1, GNPAT, OGT, SEMA7A, IKBKG, TP63, AOC3, IRS2,
EIF3B, BECN1, MBTPS1, RIPK1, TNFSF9, TNFRSF10B, CCN6, PROM1, PER2, ARHGEF7, P4HA2, BRSK2, ARTN, PSTPIP2, ARHGEF1, ARHGEF2, SLC33A1, HACD1, NOLC1, IL32, KLF4, LHX2, ITGBL1, MED23, SH3BP5,
ATG5, ADAMTS1, STXBP5L, NPEPPS, AKAP12, RNF7, IKBKE, HDAC9, PCLAF, MAML1, MFN2, NR1D2, GDF11, MSLN, RABEPK, SPRY2, ZNF267, LANCL1, AKR1A1, TRIM22, RACK1, RAPGEF3, TAB1, CAP1, FBLN5,
ZNRD2, SORBS1, SPINT2, CELF1, CXCR6, DCTN6, CORIN, USP39, SEPTIN9, HPSE, PPARGC1A, PNPLA6, UTS2, GADD45G, RAB40B, EBNA1BP2, WWP2, FSTL1, PADI2, SCRG1, ITGA11, CRIPTOP6, ATG14, DKK1, ATG2A,
SEPTIN6, MPRIP, SYNM, MLYCD, ANGPTL2, DDAH1, SMUG1, FAM215A, TMEFF2, SH3BP4, GSPT2, BRD1, SUN2, FETUB, DKK2, AGO2, IL37, RBMS3, HTRA2, MAT2B, HIPK2, PHPT1, TBK1, CD274, CARD10,
SENP1, PSAT1, ERO1A, VSX1, FOXP3, ASCC1, TMED7, MLXIPL, ADIPOR1, LEF1, TLR8, CRNKL1, ZBTB7A, IL23A, TPPP3, SUFU, TREM1, WNT4, DLL4, UGT1A7, UGT1A1, RNF111, TUG1, SLC52A1, NUDT11,
CHDH, HIF1AN, CCDC88A, CDC50A, KDM3A, ALLC, PAG1, ASH1L, CMAS, SPHK2, AKR1B10, PCBP4, CD248, MTA3, TRIB3, SUGP1, NGB, CXCL16, JAM2, TRPV4, SENP2, RXFP1, SRR, CIDEC, CARD9,
FBRS, CLEC7A, PINK1, GATM, SECISBP2, MEG8, SLC52A2, MUL1, ADIPOR2, TIPE2, OGFRL1, LIN28A, FBXO31, HDAC11, WDR26, PPP1R2C, WNT10A, SESN2, JAM3, BRSK1, IL17RC, SNHG7, TRIM5, STARD13, DPP9,
TIMD4, DNER, MYOCD, IL17F, TXNRD3, PWWP2A, C1QTNF7, AGAP2, TPH2, OSCP1, FAM168B, KCNH8, IL31RA, SLCO6A1, SESN3, PWAR1, CBLL2, BMPER, NLRP6, CYS1, SVIP, NEAT1, ARMH1, STING1, HSD17B13,
TICAM2, GSTK1, LIN28B, MIR125A, MIR126, MIR130A, MIR132, MIR140, MIR143, MIR144, MIR148A, MIR155, MIR17, MIR18A, MIR183, MIR185, MIR192, MIR193A, MIR195, MIR199A1, MIR199A2, MIR203A, MIR206, MIR210, MIR224,
MIR24-1, MIR26B, MIR27A, MIR30C1, MIR30E, MIR31, MIR32, MIR92A2, MIR96, MIR326, MIR370, MIR375, MIR422A, MIR193B, HYCC1, MIR483, MIR455, NCF1, MIR542, MSMP, SCARNA10, MIR571, MIR652, POTEF, HULC,
MIR454, MIR875, MIR744, MIR873, MIR1269A, TMED7-TICAM2, HIF1A-AS1, LINC-ROR, H3P14, LNCRNA-ATB, H3P23, H3P28, H3P40

Disease: Fibrosis, Liver
UMLS: C0239946
